# Cluster headache

Organism: Homo sapiens
Source: Enrichr library Rare Diseases AutoRIF Gene Lists
Set type: genes associated with a disease
Resource: https://amp.pharm.mssm.edu/geneshot/

Genes (223):
CXCL12 SCN9A F2 HP GABRA3 POLE PREP AHR OTC ANXA2 CPD LYN DST SCT TRPA1 GABRQ CAD BCR UFL1 TG SHBG LTB ABR NRXN3 CTH
PEPD CYP2D6 NOS2 C6 PIP KCNK18 CHRNA3 GAN SRL DENND2B SERPINA1 RAMP1 C2 ACE ANG ICAM1 PDF CFP TST NODAL SRI MTR NR1D1 ABCB1 CCS
SPN AJAP1 CREB5 LARS1 MKI67 KIZ SST PF4 MPI AGA NPL TPH1 ATM HLA-B C7 MAG GPI NPY ICAM3 ATP1A2 CRH NAV1 CACNA1A EFS C3
TSPAN2 ADA HCRTR2 CYP3A4 TLR4 CIC CHM PRL SCN1A NRM SARS1 ANGPT2 PTN GNB3 TLE5 PRKN BOLL CAPS PARN CALCA TBC1D7 POMC TPR HLA-DQA1 VIPR1
TRH AFP MME CA2 REN LBP FLT1 NLRP3 CYP3A5 PTGS2 EBP TRPM8 EHF HARS1 APC RASA1 CD14 RALA POLL CAPS2 ADRA2A PER3 LEP ITCH ANGPT1
S100A12 KY HLA-DQB1 AVEN ADM CYP2C9 TARBP2 HTR1B GFAP CPM TANK HCRTR1 TAAR1 NNT S100A8 NPFF PIGA MAK ILK RAN VIM GK ATR PTS MOS
NGF ADCYAP1R1 TNC C5 MVD AVIL TRPV3 TIMELESS TYR STAM GABRA1 BAX FHL5 RRH LTA CRP ADRB1 CHRNA5 DPT TRPV1 HCRT NOS1 FOS TNF GCA
CHIA RBM3 MOK CFI IDE MMP16 SACS STRADA CHAT SCD SNAP25 BDNF PTH KIT PALM ACR MARCO BID NSF NOTCH3 VIP CYP1A2 HFE MTHFR GABRB2
DBP LRP1 GABRE S100P NOS3 ADORA1 ATP5F1B ARC STAT6 ADH4 GABRG2 STS BAD SLC6A4 CD4 PDC CD79A MAF FUT9 ADCYAP1 CAST CYP2C8 OLAH
